# cilium assembly (GO:0060271)

Organism: Danio rerio
Source: FishEnrichr library GO Biological Process GeneRIF
Set type: genes linked to the term through PubMed papers that mention both

Genes (11):
bbs4, cep131, cfap53, clrn1, dzank1, ehd1b, ehd3, mkks, ninl, ruvbl1, smarcc1a
